solute:proton symporter activity
Macaca mulatta, Gene Ontology annotations

Enables the transfer of a solute or solutes from one side of a membrane to the other according to the reaction: solute(out) + H+(out) = solute(in) + H+(in).

Identifier: GO:0015295
Synonyms: solute:hydrogen symporter activity
Parent terms: is a proton transmembrane transporter activity; is a solute:monoatomic cation symporter activity
Child terms with annotated genes: amino acid:proton symporter activity (4); carbohydrate:proton symporter activity (4); myo-inositol:proton symporter activity (1); peptide:proton symporter activity (3); sialic acid:proton symporter activity (1); lactate:proton symporter activity (2); folic acid:proton symporter activity (1)
Aspect: molecular function
Evidence codes: IEA electronic annotation

Genes annotated directly (2):
- CTNS (cystinosin, lysosomal cystine transporter): enables, IEA
- SLC11A2 (solute carrier family 11 member 2): enables, IEA

Further genes annotated to more specific terms (16):
SLC15A1, SLC15A2, SLC15A4, SLC16A1, SLC16A3, SLC17A5, SLC25A18, SLC2A13, SLC36A1, SLC36A2, SLC36A3, SLC45A1, SLC45A2, SLC45A3, SLC45A4, SLC46A1
